Organism: Canis lupus familiaris
Source: Gene Ontology annotations
Aspect: molecular function
Evidence codes: IEA electronic annotation

Genes annotated directly (1):
- CYP4B1 (cytochrome P450 family 4 subfamily B member 1): enables, IEA

GO term: medium-chain fatty acid omega-1 hydroxylase activity
Catalysis of the reaction: an (omega-1)-ethyl medium-chain fatty acid + O2 + reduced [NADPH-hemoprotein reductase] = an (omega-1)-hydroxy-medium-chain fatty acid + H+ + H2O + oxidized [NADPH-hemoprotein reductase. A medium-chain fatty acid has an aliphatic tail containing 6 to 12 carbons.
Identifier: GO:0120503
Parent terms: is a fatty acid omega-1 hydroxylase activity
